# Thyroid Male 50-59

Organism: Homo sapiens
Source: Enrichr library GTEx Tissues V8 2023
Set type: genes expressed above or below average in a tissue or tissue sample
Resource: https://gtexportal.org/home/

Up-regulated or higher (100):
AFAP1L2, AMELY, ATP13A4, BMP8A, C16orf89, CDC50B, CLN5, COL23A1, CPQ, CRABP1, CRYGN, CYTH2, DAPK2, DIO1, DIO2, DRC11, DUOX2, EPOR, EXOC3L2, FOXE1, FREM2, FSCN2, GAL3ST3, GFRA2, GOLGA8B,
GOLGA8M, GOLGA8Q, GRK1, HHEX, HIRA, HOOK3, IFT140, INPP5J, IVD, IYD, KATNAL2, KCNC3, KCNJ16, KLHL14, LCN12, LIPG, LIPI, LPCAT2, LRP2, MARVELD2, MBD6, MGAT4C, MMP15, MPPED2, MROH1,
MT1F, MUC15, NKX2-1, NPNT, OR2T8, PAX8, PBX4, PDE8B, PKHD1L1, PLA2G6, PLA2R1, PLEKHG4B, PLEKHH1, PLVAP, PRTG, RCBTB1, RECQL5, RGL3, RHPN1, RTN4RL2, S100A5, SALL1, SALL4, SCX, SHISA2,
SLC12A8, SLC16A11, SLC25A29, SLC26A4, SLC26A7, SLC4A11, SLC4A5, SLC5A8, SNX22, SUCNR1, TBL1Y, TCERG1L, TFF3, TG, TLE6, TPMT, TPO, TSHR, WDR72, ZBED2, ZNF114, ZNF486, ZNF737, ZNF804B, ZNF90
